Phenotype: chemical compound accumulation: normal (triazoles)
Species: Candida albicans SC5314
Database: Candida Genome Database phenotype annotations
Parent terms: is a chemical compound accumulation: normal

Genes whose perturbation gives this phenotype (1):
- ERG3 (C-5 sterol desaturase): null, heterozygous diploid, classical genetics PMID:16127034
